Relations of Homo sapiens SPATA2 in curated interaction databases, through Pathway Commons

SPATA2 interacts with ANKRD11 (IntAct/BioGRID) [PMID 32296183]; APP (BioGRID) [PMID 21832049]; ARL10 (BioGRID) [PMID 35844135]; ATP6V1H (IntAct/BioGRID) [PMID 32296183]; BABAM1 (IntAct/BioGRID) [PMID 19615732]; BICD1 (BioGRID) [PMID 28718761]; C2CD6 (IntAct/BioGRID) [PMID 32296183]; CASK (IntAct/BioGRID) [PMID 19615732, 33961781]; CCDC102B (IntAct/BioGRID) [PMID 32296183]; CEP128 (IntAct/BioGRID) [PMID 26638075]; CEP131 (BioGRID) [PMID 31067453]; CEP135 (IntAct/BioGRID) [PMID 26638075, 34079125]; CEP192 (BioGRID) [PMID 24613305]; CEP350 (BioGRID) [PMID 31067453]; CEP72 (IntAct/BioGRID/HPRD) [PMID 16189514]; CFTR (IntAct) [PMID 36012204]; CHUK (BioGRID) [PMID 27307491]; CNTRL (IntAct/BioGRID) [PMID 26638075]; CNTROB (IntAct/BioGRID) [PMID 26638075]; CRAT (BioGRID) [PMID 33961781]; CUL3 (BioGRID) [PMID 35563538]; CYLD (IntAct/BioGRID) [PMID 19615732, 24981860, 27307491, 27458237, 27545878, 27591049 and 4 more]; DLG1 (BioGRID) [PMID 33961781]; DUT (IntAct/BioGRID/HPRD) [PMID 16189514]; EFHC1 (IntAct/BioGRID) [PMID 32296183].
SPATA2 interacts with ELAVL1 (BioGRID) [PMID 19322201]; ENTR1 (BioGRID) [PMID 29395067]; ETV6 (IntAct/BioGRID) [PMID 35140242]; FGFR4 (IntAct/BioGRID) [PMID 35384245]; FGL2 (IntAct/BioGRID) [PMID 26186194, 28514442, 33961781]; GARRE1 (BioGRID) [PMID 29395067]; GFAP (IntAct) [PMID 32814053]; GNAL (IntAct/BioGRID) [PMID 19615732]; GOLGA2 (IntAct/BioGRID) [PMID 25416956, 31515488]; GPANK1 (IntAct/BioGRID) [PMID 32296183]; HNF4A (BIND) [PMID 14988562]; IKBKB (BioGRID) [PMID 27307491]; IKBKG (BioGRID) [PMID 27307491]; KAT5 (IntAct/BioGRID) [PMID 32296183]; KIFC3 (IntAct/BioGRID) [PMID 32296183]; LENG1 (IntAct/BioGRID) [PMID 32296183]; LIN7C (IntAct/BioGRID) [PMID 19615732]; LZTS2 (IntAct/BioGRID) [PMID 25416956, 29395067]; MAD1L1 (IntAct/BioGRID) [PMID 25416956]; MEX3B (BioGRID) [PMID 29395067]; MIB1 (BioGRID) [PMID 31462741]; MID1IP1 (BioGRID) [PMID 33961781]; NIN (BioGRID) [PMID 28718761]; NOD2 (BioGRID) [PMID 27545878]; ODF2 (IntAct/BioGRID) [PMID 26638075].
SPATA2 interacts with OTULIN (BioGRID) [PMID 27545878]; PCM1 (BioGRID) [PMID 31067453]; PFDN4 (IntAct/BioGRID) [PMID 19615732]; PFDN6 (IntAct/BioGRID) [PMID 19615732]; PLK4 (BioGRID) [PMID 31762063]; PM20D2 (BioGRID) [PMID 33961781]; PPP1CA (IntAct/BioGRID) [PMID 19389623]; PTPN6 (HPRD) [PMID 11160222]; RBCK1 (BioGRID) [PMID 27307491]; RET (BioGRID) [PMID 31067453]; RNF31 (BioGRID) [PMID 27307491, 27458237, 27545878, 27591049, 28189684, 36180997 and 1 more]; SHARPIN (BioGRID) [PMID 27307491, 27591049]; SNX2 (BioGRID) [PMID 33961781]; SNX6 (BioGRID) [PMID 33961781]; SSNA1 (IntAct/BioGRID) [PMID 19615732]; STXBP4 (BioGRID) [PMID 33961781]; SYNE3 (BioGRID) [PMID 34079125]; TAB1 (BioGRID) [PMID 27307491]; TBC1D22B (IntAct/BioGRID) [PMID 32296183]; TIPARP (BioGRID) [PMID 35439318]; TNF (BioGRID) [PMID 27307491, 27458237, 27545878, 34610306]; TNFRSF1A (BioGRID) [PMID 27307491, 30420664]; TNIP1 (IntAct/BioGRID) [PMID 27307491, 32296183]; TNRC6A (BioGRID) [PMID 29395067]; TNRC6B (BioGRID) [PMID 29395067].
SPATA2 interacts with TNRC6C (BioGRID) [PMID 29395067]; TRADD (BioGRID) [PMID 27307491]; TRAF2 (IntAct/BioGRID/HPRD) [PMID 16189514, 31515488]; TRIM27 (IntAct/BioGRID) [PMID 25416956, 31515488]; TRIM37 (BioGRID) [PMID 32908313]; TUBG1 (BioGRID) [PMID 31067453]; UIMC1 (IntAct/BioGRID) [PMID 19615732]; VIRMA (BioGRID) [PMID 29507755]; XPO1 (BioGRID) [PMID 26673895]; YWHAE (BioGRID) [PMID 35271311]; YWHAZ (BioGRID) [PMID 35271311]; ZNF835 (IntAct/BioGRID) [PMID 32296183].
SPATA2 is in a complex with CYLD (CORUM) [PMID 27591049].